unsaturated fatty acid biosynthetic process (GO:0006636)
Caenorhabditis elegans, WormEnrichr library GO Biological Process GeneRIF Predicted zscore

Set type: genes predicted for the term from their co-expression with genes already linked to it

Genes (200):
aakg-4, aat-5, abts-3, ace-2, acl-7, acs-17, adah-1, aexr-3, ampd-1, arrd-17, atln-2, avr-15, azin-1, C08F11.13, C26D10.6, C27H5.2, C32F10.4, C44H9.5, C46G7.1, C49A9.6, C54D10.3, cah-3, camt-1, catp-7, ccg-1,
cdka-1, ceh-18, cest-26, cex-2, ckk-1, ckr-2, cpz-2, crim-1, cyp-33C7, daf-5, dgk-5, DH11.5, dlk-1, dmsr-1, dmsr-8, dop-2, egl-10, egl-44, egl-8, ets-4, F07H5.4, F07H5.5, F20D6.8, F21D12.3, F25E5.8,
F26A3.4, F32B5.6, F32B5.7, F37A8.5, F40A3.1, F41C3.2, F46G10.2, F47B8.2, F58H1.7, fat-2, faxc-2, fbxa-24, fbxl-1, flp-13, flp-18, flp-3, flp-6, frpr-5, fut-1, gbb-1, glb-24, glb-25, gpa-7, gpcp-1, H04M03.12,
hif-1, hil-1, hlh-11, hlh-30, ida-1, ifb-2, igeg-1, ilcr-1, ipla-7, ist-1, K02A6.3, K02D10.1, K03A11.5, K11D9.3, kcc-2, kcnl-2, kin-1, klp-4, klu-2, lec-3, lev-10, lfe-2, lgc-50, lim-9, mak-1,
marc-5, math-3, mef-2, mgl-2, ncr-1, ncs-2, ncx-4, nep-11, nep-21, nep-26, nhr-107, nhr-120, nhr-126, nhr-130, nhr-14, nhr-18, nhr-42, nhr-45, nhr-5, nhr-88, nhr-90, nhr-96, nlp-1, nlp-13, nlp-14,
nlp-18, nlp-3, nlp-8, nmad-1, npr-28, nrsn-1, nrx-1, nssp-2, nssp-66, nssp-70, oaz-1, odr-10, pde-1, pde-4, pde-6, pdf-2, pdfr-1, phat-6, pho-4, pitp-1, pmt-1, ppm-2, pqm-1, pqn-48, prk-1,
ptl-1, R05G6.10, R07E3.1, R11F4.1, R13H4.5, ras-1, ras-2, rskn-2, saeg-1, seb-3, sek-1, sipa-1, sir-2.2, slo-2, sma-10, sod-4, spp-14, sqr-1, srr-4, swt-1, T01E8.1, T07F12.4, T12A7.2, T13H5.1, T19D12.2,
tax-6, tent-5, tom-1, tpa-1, tpra-1, trk-1, twk-7, ubc-8, unc-103, unc-13, unc-49, unc-64, unc-7, unc-77, unc-9, unk-1, upb-1, xbx-5, Y105C5A.15, Y15E3A.4, Y22D7AL.15, Y43E12A.2, Y70G10A.3, ZK1290.13, ZK470.2
